Organism: Homo sapiens
Source: Enrichr library Rummagene signatures
Set type: gene sets mined from supplementary tables of open-access papers
Resource: https://rummagene.com/

Labelled up (22):
- ANP32E (acidic nuclear phosphoprotein 32 family member E)
- BHLHE40 (basic helix-loop-helix family member e40)
- BNIP3L (BCL2 interacting protein 3 like)
- CCL2 (C-C motif chemokine ligand 2)
- CDC50A (cell division cycle 50 P4-ATPase accessory subunit A)
- CLIC3 (CLIC family member 3)
- ELOVL5 (ELOVL fatty acid elongase 5)
- HMGCS1 (3-hydroxy-3-methylglutaryl-CoA synthase 1)
- INO80C (INO80 complex subunit C)
- LMO7 (LIM domain 7)
- MSMO1 (methylsterol monooxygenase 1)
- MT-CO2 (mitochondrially encoded cytochrome c oxidase II)
- MT-CO3 (mitochondrially encoded cytochrome c oxidase III)
- MTPN (myotrophin)
- PCK1 (phosphoenolpyruvate carboxykinase 1)
- PPP1CB (protein phosphatase 1 catalytic subunit beta)
- PRRC1 (proline rich coiled-coil 1)
- PTBP3 (polypyrimidine tract binding protein 3)
- REL (REL proto-oncogene, NF-kB subunit)
- STARD4 (StAR related lipid transfer domain containing 4)
- TPD52 (tumor protein D52)
- TSC22D3 (TSC22 domain family member 3)

Gene list: PMC7553275-ppat.1008851.s008.xlsx-UP Expec Genes overlap-Common To Jejunum Ileum And Colon
Study: PMC7553275
